GO term: rhamnose transmembrane transporter activity
Species: Escherichia coli K-12
Database: Gene Ontology annotations
Description: Enables the transfer of rhamnose from one side of a membrane to the other. Rhamnose occurs commonly as a compound of plant glycosides, in polysaccharides of gums and mucilages, and in bacterial polysaccharides. It is also a component of some plant cell wall polysaccharides and frequently acts as the sugar components of flavonoids.
Identifier: GO:0015153
Parent terms: is a hexose transmembrane transporter activity
Aspect: molecular function
Evidence codes: IEA electronic annotation

Genes annotated directly (1):
- rhaT (rhamnose/lyxose:H(+) symporter): enables, IEA
